Organism: Homo sapiens
Source: Enrichr library DisGeNET
Set type: genes associated with a disease
Resource: https://www.disgenet.org

Genes (17):
AK2 IBA57 MT-CO1 MT-CO2 MT-CO3 MT-ND1 MT-ND4 MT-ND5 MT-ND6 MT-TF MT-TH MT-TL1 MT-TQ MT-TS1 MT-TS2 MT-TW SDHD

Gene list: Abnormality of mitochondrial metabolism
